FOXO1 (forkhead box O1)
Homo sapiens, ChEA3 tissue library, fibroblast

Content: genes co-expressed with the factor in samples of this tissue

Co-expressed genes (300):
TNFSF11, ZNF423, DUSP16, ZIC5, CGNL1, ESRP1, LIN28B, LGI2, TC2N, MYCN, TRIM71, RCC2, RNF144A, JPH1, GABRB3, SALL2, POU2F1, TTC9, PREX2, CCND2, TET1, CECR2, FNBP1L, NKAIN1, F11R,
AIF1L, GRID2, FXYD6, JARID2, SNX10, ADD2, PROM1, SALL4, ADGRV1, CAMKV, PHC1, PHF21B, FHIP1A, CXADR, CHD7, SEPHS1, RAPGEF5, SORL1, IGF2BP1, JMJD1C, CPXM1, FGFR2, PROKR1, LIN28A, PTPRD,
USP44, MAL2, BEND4, TRIM24, VRTN, CADPS2, AFDN, LCK, MAP7, CRIPTO, CCDC88C, P2RY1, GRK3, FAM169A, STRBP, EIF4EBP2, VANGL2, LRBA, PHLPP1, EPB41, HSD11B2, TDRP, VWDE, LRRN1, HEY2,
SORBS1, SMARCC1, SYT6, GOLM1, SLC7A3, L1TD1, EP300, PER1, COBL, ZNF532, VASH2, KDF1, IL17RD, CD24, ALMS1, DSC2, IGSF9B, KIF21B, ZFP42, DENND1C, RBM47, NR6A1, ACVR2B, IQGAP2, GRIP1,
DGKK, DSG2, GLDC, WNK3, FRAS1, MDN1, AK4, HOOK1, MBTD1, SINHCAF, PRKCQ, ALPL, RESF1, TMEM125, STK26, TAF4B, PDPN, PLCH1, FZD3, USP9X, PTPRZ1, EPCAM, KDM6A, PDZD4, AASS,
CRIP3, NLGN4X, CBX2, PELI1, HCN4, N4BP3, KCNQ2, MEGF10, SPINT1, RIMS4, CACNA1B, KCNG3, DTX1, REPS2, KDM1A, TMEM151B, SOX13, PPM1H, CRABP1, ZNF462, CNMD, CBLC, CHST4, STON2, GUCY1A1,
KDR, UGT3A2, NANOG, EGLN3, HTR7, PTBP3, PCDH1, CDH3, GALNT17, TUNAR, SYNE2, NELL2, TERF1, TGFB3, GCNT2, GRIK5, FGFBP3, PROKR2, ARFGEF3, LRRC8B, AP1M2, IRF8, PDE7A, SFRP2, PIM2,
STUM, BCL9, ADAM22, TUBB2B, CDK18, SBK1, CALB1, AXIN2, LRRC61, FOXD3, NECTIN1, SNRPN, PLEKHG4B, SPARCL1, UNC13A, RCOR2, SMPDL3B, UBD, AFF1, WSCD1, RP5-862P8.2, GRB7, DNMT3B, PRSS45P, ATF7IP,
ZNF398, DCAF12L1, C13orf42, SEMA4D, SEMA6A, OR2I1, CACNG5, TSPAN7, ADCY1, CLDN6, ARID3B, RP11-255H23.2, PTPRG, WNK2, CDH1, FAM220CP, FHDC1, PAK1, KDM5B, ANOS1, ZSCAN10, PRDM14, PLA2G3, EPB41L4B, ENTREP1,
ITPR2, CELSR3, LONRF1, TEX15, EPHX3, EPHA1, HAS3, RP11-520B13.8, PCDHA11, SCG3, TENT5B, KCNK5, ZDHHC22, SEPTIN3, IGSF21, INPP5F, RYR2, RBPMS2, CUX2, KLKB1, CKMT1A, PLP1, NSD1, JPH3, GPRIN2,
GALNT8, SPTBN2, XKR7, MEX3A, HLA-DPB2, CHST15, ADGRL2, CNOT1, GLT1D1, SETD5, RASL11B, SH3PXD2B, NRARP, LRATD2, JADE1, CDS1, YBX2, BPTF, TMEM132B, CASK, VN1R51P, LINGO1, ZIC2, RIMS3, CD74,
N4BP2, HTR2C, FABP6, CACHD1, LHFPL4, ZMYM2, TNFRSF8, NLN, HOXC12, MARK1, KLHL4, IGLON5, DAPK1, SYT2, SLC37A1, PRSS42P, ACACA, GRHL2, KLHDC7A, PALD1, KDM7A, HSD17B4, RAB3C, POLR3G, MYO5C
